male infertility
Mus musculus, Rat Genome Database disease ontology annotations

The inability of the male to effect FERTILIZATION of an OVUM after a specified period of unprotected intercourse. Male sterility is permanent infertility.

Identifier: DOID:12336
Synonyms: male sterility; male sub-fertility; male subfertility
Parent terms: is a male reproductive system disease; is a infertility
Child terms with annotated genes: Sertoli cell-only syndrome (4); visceral heterotaxy 9 (1); visceral heterotaxy 10 (1); visceral heterotaxy 11 (1); spermatogenic failure (184); azoospermia (63); oligospermia (52); Asthenozoospermia (26); Teratozoospermia (25); Deafness-Infertility Syndrome (2)
Evidence codes: IAGP association of genotype and phenotype; IMP mutant phenotype; ISO sequence orthology

Genes annotated directly (83):
- Xrcc1 (X-ray repair complementing 1): ISO from CTD PMID:30998386
- Rnf114 (ring finger protein 114): ISO PMID:12621547
- Fkbp6 (FK506 binding protein 6): IMP PMID:12764197; ISO PMID:12764197
- Kif7 (kinesin family member 7): ISO from ClinVar PMID:25741868
- Mcmdc2 (minichromosome maintenance domain containing 2): ISO from ClinVar PMID:25741868
- Esr1 (estrogen receptor 1 (alpha)): ISO from CTD PMID:20833731
- Stx2 (syntaxin 2): ISO from CTD PMID:18277055
- Cfap65 (cilia and flagella associated protein 65): ISO from ClinVar PMID:25741868
- Aldh2 (aldehyde dehydrogenase 2, mitochondrial): ISO from CTD PMID:24448831
- Ldhc (lactate dehydrogenase C): ISO from CTD PMID:21565994
- Ranbp2 (RAN binding protein 2): IMP PMID:21310149
- Gpx4 (glutathione peroxidase 4): ISO from CTD PMID:19417079
- Ar (androgen receptor): ISO from ClinVar PMID:10946887; ISO from CTD PMID:12220434
- Eno1 (enolase 1, alpha non-neuron): ISO from CTD PMID:27460355
- Actl7a (actin-like 7a): ISO PMID:26957350
- Rad23b (RAD23 homolog B, nucleotide excision repair protein): ISO from CTD PMID:11809813
- Txndc8 (thioredoxin domain containing 8): ISO PMID:15181017
- Trp53 (transformation related protein 53): ISO from CTD PMID:22773013
- Aurkc (aurora kinase C): ISO from CTD PMID:17435757
- Lhcgr (luteinizing hormone/choriogonadotropin receptor): ISO from CTD PMID:20164437
- Mdm2 (MDM2 proto-oncogene): ISO from CTD PMID:22773013
- Ace (angiotensin I converting enzyme): ISO from CTD PMID:12075344
- Cbl (Cbl proto-oncogene): ISO from CTD PMID:16301331
- Nxt2 (nuclear transport factor 2-like export factor 2): ISO from ClinVar PMID:25741868
- Polg (polymerase (DNA directed), gamma): ISO from CTD PMID:17923349
- Tsc22d3 (TSC22 domain family, member 3): ISO from CTD PMID:22556341
- Kmt2d (lysine (K)-specific methyltransferase 2D): ISO from CTD PMID:19348672
- Lhb (luteinizing hormone beta): ISO from CTD PMID:10739843
- Tdrd12 (tudor domain containing 12): ISO from ClinVar PMID:25741868
- Mtrr (5-methyltetrahydrofolate-homocysteine methyltransferase reductase): ISO from CTD PMID:16861746
- Slc6a14 (solute carrier family 6 (neurotransmitter transporter), member 14): ISO PMID:25937799
- Kit (Kit proto-oncogene receptor tyrosine kinase): ISO PMID:12932303
- Hormad1 (HORMA domain containing 1): ISO from ClinVar PMID:25741868
- Mthfr (methylenetetrahydrofolate reductase): ISO from CTD PMID:16861746 | susceptibility, ISO PMID:16247718
- Ogg1 (8-oxoguanine DNA-glycosylase 1): ISO from CTD PMID:23376476
- Eno4 (enolase 4): ISO from CTD PMID:23446454
- Nr1h4 (nuclear receptor subfamily 1, group H, member 4): ISO from CTD PMID:30245210
- Cyp17a1 (cytochrome P450, family 17, subfamily a, polypeptide 1): ISO from CTD PMID:15890676
- Nsun7 (NOL1/NOP2/Sun domain family, member 7): ISO from CTD PMID:17442852
- Elovl2 (ELOVL fatty acid elongase 2): ISO from CTD PMID:21106902
- Sos2 (SOS Ras/Rho guanine nucleotide exchange factor 2): ISO from ClinVar PMID:29493581
- Sos1 (SOS Ras/Rac guanine nucleotide exchange factor 1): ISO from ClinVar PMID:12628188
- Dnaaf4 (dynein axonemal assembly factor 4): ISO from CTD PMID:23872636
- Foxk2 (forkhead box K2): ISO from CTD PMID:32522586
- Cftr (CF transmembrane conductance regulator): ISO from CTD PMID:17823699
- Cyp1a1 (cytochrome P450, family 1, subfamily a, polypeptide 1): ISO from CTD PMID:19303595
- Tdrd7 (tudor domain containing 7): ISO from CTD PMID:21436445
- Ccdc40 (coiled-coil domain containing 40): ISO from ClinVar PMID:24033266
- Nxf3 (nuclear RNA export factor 3): ISO from ClinVar PMID:25741868
- Selenop (selenoprotein P): ISO from CTD PMID:17961124
- Capza3 (capping actin protein of muscle Z-line subunit alpha 3): IAGP PMID:19341723; ISO PMID:27114798
- Tas1r3 (taste receptor, type 1, member 3): ISO from CTD PMID:23818598
- Camk4 (calcium/calmodulin-dependent protein kinase IV): IMP PMID:10932193
- M1ap (meiosis 1 associated protein): ISO from ClinVar PMID:25741868
- Fshb (follicle stimulating hormone beta): ISO from CTD PMID:387166
- 1700028K03Rik (RIKEN cDNA 1700028K03 gene): ISO from ClinVar PMID:25741868
- Bcl2 (B cell leukemia/lymphoma 2): ISO from CTD PMID:24723216
- Gpx3 (glutathione peroxidase 3): treatment, ISO PMID:37260555
- Nos3 (nitric oxide synthase 3, endothelial cell): ISO from CTD PMID:25517965
- Cdc14a (CDC14 cell division cycle 14A): ISO from CTD PMID:29293958
- Nanos2 (nanos C2HC-type zinc finger 2): ISO from CTD PMID:22190708
- Shoc1 (shortage in chiasmata 1): ISO from ClinVar PMID:25741868
- Fas (Fas cell surface death receptor): ISO PMID:23441449
- Cst8 (cystatin 8 (cystatin-related epididymal spermatogenic)): ISO from CTD PMID:20811015
- Ipo7 (importin 7): ISO from ClinVar PMID:31690835
- Bax (BCL2-associated X protein): IMP PMID:7569956; ISO from CTD PMID:24723216
- Ahr (aryl-hydrocarbon receptor): ISO from CTD PMID:21613234
- Hoxd11 (homeobox D11): ISO from CTD PMID:7925020
- Rpgr (retinitis pigmentosa GTPase regulator): IMP PMID:18579752
- Cnot7 (CCR4-NOT transcription complex, subunit 7): ISO PMID:22785219
- Tex11 (testis expressed gene 11): ISO from ClinVar PMID:25741868
- Akap4 (A kinase anchor protein 4): IMP PMID:12167408
- Mtr (5-methyltetrahydrofolate-homocysteine methyltransferase): ISO from CTD PMID:16861746
- Dnah11 (dynein, axonemal, heavy chain 11): ISO from ClinVar PMID:22184204
- Pon1 (paraoxonase 1): ISO from CTD PMID:21561808
- Sod2 (superoxide dismutase 2, mitochondrial): ISO from CTD PMID:22206979
- Drosha (drosha, ribonuclease type III): ISO from CTD PMID:22381205
- Gnrh1 (gonadotropin releasing hormone 1): ISO from CTD PMID:20063086
- Nr5a1 (nuclear receptor subfamily 5, group A, member 1): ISO from CTD PMID:20887963; ISO from ClinVar PMID:25741868
- Adamts16 (ADAM metallopeptidase with thrombospondin type 1 motif 16): ISO PMID:24983376; ISO PMID:32037220
- Smad1 (SMAD family member 1): ISO PMID:15704675
- Hoxd13 (homeobox D13): ISO from ClinVar PMID:22233338
- Gnat3 (G protein subunit alpha transducin 3): ISO from CTD PMID:23818598

Genes annotated directly: IAGP from MouseDO (11):
Arl2bp Bscl2 Cabyr Ccdc146 Cfap47 Cfap57 Csnk2a2 Dnaaf5 Drc5 Spata16 Tsga8

Genes annotated directly: ISO from ClinVar (22):
- Axdnd1 (axonemal dynein light chain domain containing 1)
- Catsper2 (cation channel, sperm associated 2)
- Catsperb (cation channel sperm associated auxiliary subunit beta)
- Ddx4 (DEAD box helicase 4)
- Dmrt1 (doublesex and mab-3 related transcription factor 1)
- Dnah10 (dynein, axonemal, heavy chain 10)
- Galntl5 (UDP-N-acetyl-alpha-D-galactosamine:polypeptide N-acetylgalactosaminyltransferase-like 5)
- Gpat2 (glycerol-3-phosphate acyltransferase 2, mitochondrial)
- Hipk4 (homeodomain interacting protein kinase 4)
- Klk14 (kallikrein related-peptidase 14)
- Mael (maelstrom spermatogenic transposon silencer)
- Mov10l1 (Mov10 like RISC complex RNA helicase 1)
- Piwil1 (piwi-like RNA-mediated gene silencing 1)
- Piwil2 (piwi-like RNA-mediated gene silencing 2)
- Pld6 (phospholipase D family member 6)
- Pnldc1 (poly(A)-specific ribonuclease (PARN)-like domain containing 1)
- Sox30 (SRY (sex determining region Y)-box 30)
- Sycp3 (synaptonemal complex protein 3)
- Tdrd1 (tudor domain containing 1)
- Tdrd6 (tudor domain containing 6)
- Tdrd9 (tudor domain containing 9)
- Zmynd15 (zinc finger, MYND-type containing 15)

Further genes annotated to more specific terms (213):
Rad51ap2, Nup210l, Spocd1, Catip, Dnah8, Fbxo43, Dyrk1a, Cfap221, Stag3, Bnc1, Ppp4c, Dazl, Cep112, Atrx, Ccdc34, Mad2l2, Ptpn11, Mlh3, Henmt1, Esx1, Fbn1, Acr, Cylc1, Rnf212, Dnah7b,
Hsd17b10, Capstert, Drc1, Dnah3, Dnah6, Wt1, Spata20, Cntrob, Rbm5, Armc2, Spag17, Nsmf, Foxp3, Spef2, Ccin, Ift74, Rec8, Kcnq1, Klb, Ccdc157, Msh6, Cldn2, Cfap54, Plcz1, Hnrnpl,
Spata22, Ct55, Tdrkh, Ttc21a, Hfm1, Pdha2, Mdc1, Prokr2, Spink2, Stk36, Nectin3, Usp9y, Slc26a8, Cul4b, Ak7, Brdt, Msh5, Dmc1, Ccdc62, Tnni3, Taf7l, Asz1, Fancm, Qrich2, Wdr19,
Catsper1, Akap3, Cfap70, Brca2, Tbc1d25, Mlx, Mras, Kdm5d, Pgk1, Nlrp14, Rad21l, Iqcn, Dnhd1, Tpcn1, Meiob, Ttc29, Otx2, Brwd1, Ak9, Msh4, Tekt3, Dnah17, Dnali1, Cdk16, Srsf6,
Spaca1, Dhx37, Pdcl2, Septin4, Syce1, Dnah1, Cfap251, Nupr1, Cfap52, Dnah12, Cfap43, Usp26, Lrrc23, Cfap61, Alb, Map2k1, Atg4d, Xrcc2, Scarf2, Klhl33, Ccdc159, Fsip2, Epas1, Adgrg2, Nr0b1,
Tert, Trp63, Tubb3, Kash5, Mybpc3, Lmna, Mast4, Kif3b, Poc1b, Cga, Cfap44, Gopc, Strc, Dpy19l2, Redic1, Spo11, Ddx25, Nanos1, Ank2, Terb1, Ggn, Scnn1a, Ssxb5, Gtf2h1, Gm15013,
Prok2, Pmfbp1, Dynlt2b, Tex15, Cfap45, Tcfl5, Septin12, Fgf8, Gata4, Kcnu1, Cfap91, Mns1, Ddx3y, Leo1, Ros1, Zswim7, Ythdc2, Tsga10, Trim71, Lztr1, Cfap69, Nectin2, Ppp2r3c, Tex14, Gstt1,
Klhl10, Dcaf12l1, Zpbp, Cfap206, Chd7, Top6bl, Sprtn, 4930447C04Rik, Dicer1, Taf4b, Armc12, Bcl2l2, Bcorl1, Cep19, Piwil4, Dnah2, Tcf12, Dzip1, Sycp2, Bckdk, Rbbp7, Nf1, Rpl10l, Hsp90b1, Agfg1,
Ccdc188, Cfap58, Sun5, Terb2, Actl9, Sack1f, Huwe1, Plau, Stk33, Ercc1, Mei1, Sohlh1, Atg5
